Gene list: TTK
Organism: Homo sapiens
Source: Harmonizome dataset MSigDB Cancer Gene Co-expression Modules
Set type: co-expressed gene
Association: gene-gene associations by co-expression of genes across collections of microarray samples
Measurement: gene expression by microarray or RNA-seq
TTK protein kinase. This gene encodes a dual specificity protein kinase with the ability to phosphorylate tyrosine, serine and threonine. Associated with cell proliferation, this protein is essential for chromosome alignment at the centromere during mitosis and is required for centrosome duplication. It has been found to be a critical mitotic checkpoint protein for accurate segregation of chromosomes during mitosis. Tumorigenesis may occur when this protein fails to degrade and produces excess centrosomes resulting in aberrant mitotic spindles. Alternative splicing results in multiple transcript variants. [provided by RefSeq, Nov 2009] (NCBI Entrez Gene Database, 7272)
Link: http://www.broadinstitute.org/gsea/msigdb/cards/GNF2_TTK

Genes (39):
- KIF2C (kinesin family member 2C)
- HJURP (Holliday junction recognition protein)
- CCT2 (chaperonin containing TCP1 subunit 2)
- KIF11 (kinesin family member 11)
- TYMS (thymidylate synthetase)
- FANCI (FA complementation group I)
- RFC4 (replication factor C subunit 4)
- GINS2 (GINS complex subunit 2)
- ASPM (assembly factor for spindle microtubules)
- KIF18B (kinesin family member 18B)
- ZWINT (ZW10 interacting kinetochore protein)
- RACGAP1 (Rac GTPase activating protein 1)
- DBF4 (DBF4-CDC7 kinase regulatory subunit)
- TOP2A (DNA topoisomerase II alpha)
- PLK4 (polo like kinase 4)
- CENPU (centromere protein U)
- SMC2 (structural maintenance of chromosomes 2)
- BUB1B (BUB1 mitotic checkpoint serine/threonine kinase B)
- HMMR (hyaluronan mediated motility receptor)
- TPX2 (TPX2 microtubule nucleation factor)
- NDC80 (NDC80 kinetochore complex component)
- MCM4 (minichromosome maintenance complex component 4)
- CDC20 (cell division cycle 20)
- RRM1 (ribonucleotide reductase catalytic subunit M1)
- GMNN (geminin DNA replication inhibitor)
- SMC4 (structural maintenance of chromosomes 4)
- CCNA2 (cyclin A2)
- PCNA (proliferating cell nuclear antigen)
- CKS2 (CDC28 protein kinase regulatory subunit 2)
- MCM2 (minichromosome maintenance complex component 2)
- CDK1 (cyclin dependent kinase 1)
- MELK (maternal embryonic leucine zipper kinase)
- NUSAP1 (nucleolar and spindle associated protein 1)
- CCNB2 (cyclin B2)
- TTK (TTK protein kinase)
- FEN1 (flap structure-specific endonuclease 1)
- FOXM1 (forkhead box M1)
- CENPF (centromere protein F)
- PRC1 (protein regulator of cytokinesis 1)
